Organism: Homo sapiens
Source: miEAA, miRWalk GO mature

microRNAs (29):
- hsa-miR-1-3p
- hsa-miR-18a-3p
- hsa-miR-15a-5p
- hsa-miR-26a-5p
- hsa-miR-124-3p
- hsa-miR-192-5p
- hsa-miR-484
- hsa-miR-25-3p
- hsa-miR-92a-3p
- hsa-miR-425-5p
- hsa-miR-744-5p
- hsa-miR-26b-5p
- hsa-miR-331-3p
- hsa-miR-324-5p
- hsa-miR-98-5p
- hsa-miR-125b-5p
- hsa-miR-615-3p
- hsa-miR-146b-5p
- hsa-miR-16-5p
- hsa-miR-155-5p
- hsa-miR-877-3p
- hsa-miR-196b-5p
- hsa-miR-215-5p
- hsa-miR-365a-3p
- hsa-miR-22-3p
- hsa-miR-21-5p
- hsa-miR-34a-5p
- hsa-miR-148b-3p
- hsa-miR-204-5p

microRNA set: GO0046827 positive regulation of protein export from nucleus
